# hyphal growth: increased

Organism: Candida albicans SC5314
Source: Candida Genome Database phenotype annotations

Genes whose perturbation gives this phenotype (34):
- ROB1 (Zn(II)2Cys6 transcription factor ROB1): gain of function, homozygous diploid, classical genetics, in vitro filamentation assay, homozygote begins filamenting well ahead of the heterozygote PMID:37737633
- ZCF27 (Zcf27p): null, homozygous diploid, classical genetics PMID:22073120
- GSC1 (1,3-beta-glucan synthase): unspecified, homozygous diploid, classical genetics, liquid GlcNAc- or serum-containing media, increased length and abundance of hyphae; homozygous S645Y mutant PMID:18180350
- AHR1 (Zn(II)2Cys6 transcription factor AHR1): null, homozygous diploid, classical genetics PMID:22073120
- UGA32 (Uga32p): null, homozygous diploid, classical genetics PMID:22073120
- AFT2 (Aft2p): null, homozygous diploid, classical genetics, liquid YPD+10% serum and Spider medium at 37 deg PMID:23626810
- TEA1 (Tea1p): null, homozygous diploid, classical genetics PMID:22073120
- SFL2 (Sfl2p): reduction of function, homozygous diploid, classical genetics PMID:41504448
- CAT8 (DNA-binding transcription factor): null, homozygous diploid, classical genetics PMID:22073120
- MCM1 (transcription factor): overexpression, heterozygous diploid, classical genetics, solid Lee's medium PMID:12581351
- BRG1 (GATA-type transcription factor BRG1): overexpression, aneuploid, classical genetics PMID:22757963
- HOG1 (mitogen-activated protein kinase): null, homozygous diploid, classical genetics, increased hyphal growth at limiting serum concentrations PMID:10322006
- TOP2 (DNA topoisomerase 2): null, homozygous diploid, classical genetics PMID:22203422
- ZCF32 (Zcf32p): null, homozygous diploid, classical genetics PMID:27498700
- NRG1 (Nrg1p): null, homozygous diploid, classical genetics, YPD at 30 deg, forms hyphae under noninducing conditions PMID:36883818
- CPP1 (tyrosine/serine/threonine protein phosphatase): null, homozygous diploid, classical genetics, solid SLAD medium PMID:9596738; null, homozygous diploid, classical genetics, various solid media at 23 deg C, hyphal growth under non hyphal-inducing conditions PMID:9398674
- PLD1 (phospholipase D): null, homozygous diploid, classical genetics, solid cornmeal plus Tween 80 medium, hyphal morphology is abnormal PMID:11283284
- TEC1 (transcription factor TEC1): overexpression, heterozygous diploid, classical genetics, solid SSA medium PMID:11533231; overexpression, heterozygous diploid, classical genetics, solid SSA medium PMID:11595734
- ZCF17 (Zcf17p): null, homozygous diploid, classical genetics PMID:22073120
- ESA1 (NuA4 histone acetyltransferase complex catalytic subunit): reduction of function, homozygous diploid, classical genetics, forms constitutive hyphae in the absence of induction PMID:40795216
- ZCF3 (Zcf3p): null, homozygous diploid, classical genetics PMID:22073120
- SCH9 (serine/threonine protein kinase): null, homozygous diploid, classical genetics, under hypoxia at elevated CO2 levels at lower temperatures PMID:21335533
- CCP1 (cytochrome-c peroxidase): null, homozygous diploid, classical genetics PMID:29031807
- FGR17 (Fgr17p): null, homozygous diploid, classical genetics PMID:22073120
- CDC7 (serine/threonine protein kinase): repressible, heterozygous diploid, classical genetics, repressing conditions (met/cys) PMID:27644158
- PMP3: null, homozygous diploid, classical genetics, in Spider and RPMI-1640 agar media, but not liquid media PMID:39342747
- PDE2 (3',5'-cyclic-nucleotide phosphodiesterase): null, homozygous diploid, classical genetics, liquid M199, solid Spider, or solid serum-containing media, rapid germ tube growth and increased hyphal length PMID:14617167
- SAC6 (fimbrin): null, homozygous diploid, classical genetics PMID:27275845
- ZCF18 (Zcf18p): null, homozygous diploid, classical genetics PMID:22073120
- SFL1 (Sfl1p): null, homozygous diploid, classical genetics, increased hyphal growth under non-hypha-inducing conditions PMID:17715361
- ARG81 (Arg81p): null, homozygous diploid, classical genetics PMID:22073120
- RAS1 (Ras family GTPase): activation, homozygous diploid, classical genetics, hyperfilamentation is suppressed by mutation of HST7, CPH1, EFG1, CDC35, or CPH1 and EFG1 PMID:11722734; overexpression, homozygous diploid, classical genetics, solid media PMID:10515923; activation, heterozygous diploid, classical genetics, solid media PMID:10515923
- FBA1 (fructose-bisphosphate aldolase): overexpression, homozygous diploid, classical genetics, on YPD medium PMID:41905605; null, heterozygous diploid, classical genetics, on Spider medium PMID:41905605
- RGD1 (Rgd1p): null, homozygous diploid, classical genetics, liquid YEPD plus 20% fetal calf serum, 37 degrees C, increased hyphal length in liquid medium PMID:20637818
